Organism: Homo sapiens
Source: DisGeNET, all sources
Class: Disease or Syndrome

Score below 0.1, mostly text-mined (82):
- F2RL1 (F2R like trypsin receptor 1)
- MMP8 (matrix metallopeptidase 8)
- TNF (tumor necrosis factor)
- IL1B (interleukin 1 beta)
- CD40 (CD40 molecule)
- CD40LG (CD40 ligand)
- CXCL8 (C-X-C motif chemokine ligand 8)
- IL10 (interleukin 10)
- IL17A (interleukin 17A)
- MMP9 (matrix metallopeptidase 9)
- MPO (myeloperoxidase)
- GCFC2 (GC-rich sequence DNA-binding factor 2)
- NR1I2 (nuclear receptor subfamily 1 group I member 2)
- NAMPT (nicotinamide phosphoribosyltransferase)
- TLR9 (toll like receptor 9)
- SLC52A1 (solute carrier family 52 member 1)
- ALPP (alkaline phosphatase, placental)
- AQP3 (aquaporin 3 (Gill blood group))
- ATP6V0C (ATPase H+ transporting V0 subunit c)
- CALCA (calcitonin related polypeptide alpha)
- CAMP (cathelicidin antimicrobial peptide)
- CASP1 (caspase 1)
- CDB2
- CNR1 (cannabinoid receptor 1)
- CSF1 (colony stimulating factor 1)
- CSF3 (colony stimulating factor 3)
- CTSS (cathepsin S)
- CYP27B1 (cytochrome P450 family 27 subfamily B member 1)
- EDN1 (endothelin 1)
- EGFR (epidermal growth factor receptor)
- F2R (coagulation factor II thrombin receptor)
- FGF2 (fibroblast growth factor 2)
- FOXO1 (forkhead box O1)
- GAD2 (glutamate decarboxylase 2)
- GHSR (growth hormone secretagogue receptor)
- HMGB1 (high mobility group box 1)
- HPD (4-hydroxyphenylpyruvate dioxygenase)
- IL1RN (interleukin 1 receptor antagonist)
- IL6 (interleukin 6)
- ITGB6 (integrin subunit beta 6)
- JAK1 (Janus kinase 1)
- SMAD6 (SMAD family member 6)
- MBL2 (mannose binding lectin 2)
- MMP1 (matrix metallopeptidase 1)
- MMP3 (matrix metallopeptidase 3)
- MMP12 (matrix metallopeptidase 12)
- MYD88 (MYD88 innate immune signal transduction adaptor)
- PTPN2 (protein tyrosine phosphatase non-receptor type 2)
- RNASE3 (ribonuclease A family member 3)
- S100A1 (S100 calcium binding protein A1)
- S100A8 (S100 calcium binding protein A8)
- S100B (S100 calcium binding protein B)
- SFRP5 (secreted frizzled related protein 5)
- SOAT1 (sterol O-acyltransferase 1)
- STAT1 (signal transducer and activator of transcription 1)
- TIMP1 (TIMP metallopeptidase inhibitor 1)
- TLR2 (toll like receptor 2)
- TLR4 (toll like receptor 4)
- VCAM1 (vascular cell adhesion molecule 1)
- WNT5A (Wnt family member 5A)
- BHLHE40 (basic helix-loop-helix family member e40)
- TNFSF11 (TNF superfamily member 11)
- CCN6 (cellular communication network factor 6)
- NTN1 (netrin 1)
- AIM2 (absent in melanoma 2)
- ARPP21 (cAMP regulated phosphoprotein 21)
- AGO2 (argonaute RISC catalytic component 2)
- IL37 (interleukin 37)
- VSX1 (visual system homeobox 1)
- DUOX2 (dual oxidase 2)
- DELEC1 (deleted in esophageal cancer 1)
- DUOX1 (dual oxidase 1)
- TREM1 (triggering receptor expressed on myeloid cells 1)
- ASPN (asporin)
- SLC52A2 (solute carrier family 52 member 2)
- PWAR1 (Prader Willi/Angelman region RNA 1)
- IL34 (interleukin 34)
- UNC5B (unc-5 netrin receptor B)
- MALAT1 (metastasis associated lung adenocarcinoma transcript 1)
- MIR146A (microRNA 146a)
- MIR20A (microRNA 20a)
- MIR335 (microRNA 335)

Disease: Periodontal inflammation
UMLS: C3495798
